Organism: Xenopus laevis
Source: Alliance of Genome Resources disease annotations
Evidence codes: IEA electronic annotation

Associated genes (2):
- rho.L (rhodopsin L homeolog): implicated via orthology, IEA based on RHO (Hsa)
- rho.S (rhodopsin S homeolog): implicated via orthology, IEA based on RHO (Hsa)

Disease: retinitis pigmentosa 4
A retinitis pigmentosa that has material basis in mutation in the RHO gene on chromosome 3q22.
Identifier: DOID:0110372
Synonyms: rhodopsin-related retinitis pigmentosa; RP4
Parent terms: is a autosomal dominant disease; is a autosomal recessive disease; is a retinitis pigmentosa
